Compounds and their targets, DGIdb
Organism: Homo sapiens

Benzamide derivative 6: GABPA (TTD)
Benzo[d]oxazole derivative 1: GABPA (TTD)
Naphthalene derivative 1: GABPA (TTD)
PMID28454500-Compound-12: GABPA (TTD)
PMID28454500-Compound-35: GABPA (TTD)
PMID28454500-Compound-36: GABPA (TTD)
PMID28454500-Compound-50: GABPA (TTD)
PMID28454500-Compound-59: GABPA (TTD)
PMID28454500-Compound-9: GABPA (TTD)
PMID28454500-Compound-91: GABPA (TTD)
PMID28454500-Compound-93: GABPA (TTD)
Thiazole derivative 3: GABPA (TTD)
Vinyl sulfone derivative 1: GABPA (TTD)
1-phenyl-1,3,4-triazole derivative 1: GABPA (TTD)
4-(2-cyclohexylethoxy) aniline derivative 2: GABPA (TTD)
Benzo[d]oxazole derivative 4: GABPA (TTD)
Chalcone derivative 3: GABPA (TTD)
Chalcone derivative 4: GABPA (TTD)
PMID28454500-Compound-13: GABPA (TTD)
PMID28454500-Compound-32: GABPA (TTD)
PMID28454500-Compound-33: GABPA (TTD)
PMID28454500-Compound-49: GABPA (TTD)
PMID28454500-Compound-94: GABPA (TTD)
Pyrazino[2,1-a]isoquinolin derivative 2: GABPA (TTD)
Pyrazino[2,1-a]isoquinolin derivative 4: GABPA (TTD)
1,2,3,4-tetrahydroisoquinoline derivative 1: GABPA (TTD)
1-phenyl-1,3,4-triazole derivative 3: GABPA (TTD)
2-hydroxybenzamide derivative 1: GABPA (TTD)
2-hydroxybenzamide derivative 2: GABPA (TTD)
3-phenyl propanoic derivative 1: GABPA (TTD)
3-phenyl propanoic derivative 2: GABPA (TTD)
4-(2-cyclohexylethoxy) aniline derivative 3: GABPA (TTD)
Chalcone derivative 1: GABPA (TTD)
Chalcone derivative 2: GABPA (TTD)
Diterpenoid derivative 1: GABPA (TTD)
Diterpenoid derivative 2: GABPA (TTD)
PMID28454500-Compound-10: GABPA (TTD)
PMID28454500-Compound-11: GABPA (TTD)
PMID28454500-Compound-34: GABPA (TTD)
PMID28454500-Compound-60: GABPA (TTD)
